# Nevus of Ota

Organism: Rattus norvegicus
Source: Rat Genome Database disease ontology annotations
Evidence codes: ISO sequence orthology

A macular lesion on the side of the FACE, involving the CONJUNCTIVA and EYELIDS, as well as the adjacent facial skin, SCLERA; OCULOMOTOR MUSCLES; and PERIOSTEUM. Histological features vary from those of a MONGOLIAN SPOT to those of a BLUE NEVUS.

Genes annotated directly (2):
- Gnaq (G protein subunit alpha q): ISO from ClinVar PMID:23656586
- Cd3g (CD3 gamma subunit of T-cell receptor complex): ISO from ClinVar PMID:28492532

Identifier: DOID:9005777
Synonyms: Ota's Nevus; Ota Nevus
Parent terms: is a Pigmented Nevus
